Relations of Homo sapiens BCHE in curated interaction databases, through Pathway Commons

BCHE interacts with ACTN3 (IntAct/BioGRID) [PMID 28514442, 33961781]; ASPH (IntAct/BioGRID) [PMID 28514442, 33961781]; ATXN3 (IntAct) [PMID 32814053]; BAG6 (IntAct) [PMID 32814053]; C1QTNF7 (BioGRID) [PMID 33961781]; C1orf54 (BioGRID) [PMID 33961781]; CANX (BioGRID) [PMID 35271311]; CASP6 (IntAct) [PMID 32814053]; CCDC6 (BioGRID) [PMID 33961781]; CCL3 (BioGRID) [PMID 33961781]; CD14 (BioGRID) [PMID 33961781]; COLQ (IntAct/BioGRID/HPRD) [PMID 10529218, 28514442, 33961781]; CPSF7 (IntAct/BioGRID) [PMID 28514442]; CST5 (BioGRID) [PMID 33961781]; DEFA1 (IntAct/BioGRID) [PMID 28514442, 33961781]; DEFA1B (IntAct/BioGRID) [PMID 28514442, 33961781]; DEFB109B (BioGRID) [PMID 33961781]; DIAPH3 (IntAct/BioGRID) [PMID 28514442, 33961781]; DKC1 (IntAct/BioGRID) [PMID 28514442, 33961781]; DNAJB6 (IntAct) [PMID 32814053]; ENAH (IntAct/BioGRID) [PMID 28514442, 33961781]; ENTPD5 (IntAct/BioGRID) [PMID 28514442, 33961781]; FAM120A (IntAct/BioGRID) [PMID 28514442, 33961781]; FBXO2 (IntAct/BioGRID) [PMID 28514442, 33961781]; FBXO6 (BioGRID) [PMID 32409323].
BCHE interacts with GKN2 (BioGRID) [PMID 33961781]; GPIHBP1 (BioGRID) [PMID 33961781]; GRIN2C (BioGRID) [PMID 33961781]; HYOU1 (BioGRID) [PMID 33961781]; ISM2 (BioGRID) [PMID 33961781]; KLF11 (IntAct) [PMID 32814053]; LAMP2 (IntAct) [PMID 32814053]; LCN6 (BioGRID) [PMID 33961781]; LOXL1 (IntAct/BioGRID) [PMID 28514442, 33961781]; LTBP1 (IntAct/BioGRID) [PMID 28514442, 33961781]; LY6H (BioGRID) [PMID 33961781]; MANEAL (IntAct/BioGRID) [PMID 28514442, 33961781]; MAU2 (BioGRID) [PMID 33961781]; MIA2 (IntAct/BioGRID) [PMID 28514442, 33961781]; NAF1 (IntAct/BioGRID) [PMID 28514442, 33961781]; NDP (BioGRID) [PMID 33961781]; NHP2 (IntAct/BioGRID) [PMID 28514442]; NMS (BioGRID) [PMID 33961781]; NOP10 (IntAct/BioGRID) [PMID 28514442, 33961781]; PALLD (IntAct/BioGRID) [PMID 28514442, 33961781]; PDGFRA (BioGRID) [PMID 33961781]; PRPF40A (IntAct) [PMID 32814053]; PSCA (BioGRID) [PMID 33961781]; PTPRK (IntAct/BioGRID) [PMID 26186194, 28514442, 33961781]; RAN (IntAct) [PMID 32814053].
BCHE interacts with RLN1 (BioGRID) [PMID 33961781]; SCGB1C1 (BioGRID) [PMID 33961781]; SCGB1D1 (IntAct/BioGRID) [PMID 28514442, 33961781]; SCGB1D4 (IntAct/BioGRID) [PMID 28514442, 33961781]; SCGB2A1 (BioGRID) [PMID 33961781]; SCGB2A2 (BioGRID) [PMID 33961781]; SEC11A (IntAct/BioGRID) [PMID 32296183]; SF1 (IntAct/BioGRID) [PMID 28514442, 33961781]; SHTN1 (IntAct/BioGRID) [PMID 28514442, 33961781]; SLAMF1 (IntAct/BioGRID) [PMID 28514442]; SLURP1 (BioGRID) [PMID 33961781]; SMR3B (IntAct/BioGRID) [PMID 28514442, 33961781]; ST14 (BioGRID) [PMID 33961781]; TRIM55 (IntAct/BioGRID) [PMID 31391242]; TRIM63 (IntAct/BioGRID) [PMID 31391242]; TRIM67 (BioGRID) [PMID 36215168]; TUBA3C (IntAct/BioGRID) [PMID 28514442, 33961781]; TUBA3D (IntAct) [PMID 28514442]; UGGT2 (BioGRID) [PMID 33961781]; WASL (IntAct/BioGRID) [PMID 28514442, 33961781].